Organism: Homo sapiens
Source: ChEA3 tissue library, osteoblast
Content: genes co-expressed with the factor in samples of this tissue

Co-expressed genes (300):
AGAP6, CLK2, TMEM175, STX16, CAMTA2, ZMIZ2, PHLDB1, NXF1, GLI4, MBD1, RP11-384K6.6, FHIP1B, FHIP2B, POGZ, ZNF862, ATXN2L, SPPL2B, SYVN1, CSAD, LENG8, GABBR1, MATCAP1, APBB3, DVL3, INTS3,
AGAP5, AC138969.4, ZNF692, NPIPB5, NPIPA1, ZNF384, RP4-583P15.15, GPR173, UBE2G2, TTLL3, PPIL2, ATF6B, CCNL2, ZNF767P, RP11-793H13.10, ADAMTS13, VPS9D1, TUBG2, ULK1, ATN1, ZNF337, NSUN5P1, RP11-1212A22.4, AHSA2P, SRRM2,
IDUA, LTB4R, TESK1, GTPBP2, TEN1-CDK3, CH17-5A7.1, RP11-274B21.2, TTC31, CRIPAK, ASIC3, PLXNA3, YJEFN3, MSL1, ACIN1, RP4-800G7.2, DTX3, DXO, LCAT, ZNF783, RP11-274B21.3, RP11-419C5.2, SFSWAP, MAST2, TNK2, PKD1P6,
PABPC1L, SKI, RBM6, BTBD19, ADCY6, CACNB1, TRIM66, ZNF276, RBM5, SEC31B, AP1G2, CATSPERH, LPAR2, MZF1, NDST2, KMT2B, CLDN15, MAN2A2, FAM156A, NPDC1, ATAT1, HSF4, RP11-274B21.4, TMEM8B, TBC1D3L,
DCAF5, S100A1, AKAP17A, RP11-949J7.8, INPPL1, RP4-669L17.8, PILRB, CC2D1A, RP5-966M1.6, ZDHHC8, R3HDM2, LIME1, RP13-104F24.1, NRBP2, TEPSIN, GGA3, SLC26A10P, MAPK8IP3, KHDC4, SAXO4, FBRS, VAMP1, DMWD, GRIPAP1, MMP25,
MAN2C1, ACAD11, RABL2B, SNRNP70, RP11-206L10.2, ZNF577, TAFAZZIN, CRMP1, STK36, NCSTN, AGAP4, DMPK, CDK5RAP3, ZGLP1, ABCA2, AJM1, HOOK2, PAN2, LTB4R2, ZNF251, IFFO1, RHBDF1, SIRT3, RP13-104F24.3, RHBDL1,
KLF2, NBPF11, EZH1, SLC12A4, PTPN23, ASB16, SH2B1, AHDC1, ACAP3, HCN3, GLIS2, LAT, PIGG, CCDC159, MT-ND4L, BAZ2A, SYNGAP1, SUPT7L, CROCC, PNISR, TM9SF4, ZNF117, LDLRAD2, HDAC7, MST1P2,
CEACAM19, HDAC10, CALML6, SGSH, KIFC2, OS9, ARHGEF17, EP400P1, GNB3, EP400, DCAF8, DUSP8P5, RP4-635E18.9, MT-ND5, LY6G5B, USP20, GBA2, PACS1, GCNA, MICALL2, MINK1, FAM193B, CRYGS, CCDC191, KDM2A,
GTF2IP20, OGT, SELENON, PRPF40B, NUMBL, RIPOR1, TRIM52, CNTD1, ARGLU1, TUBGCP6, SRSF11, NFE2L1, NPR2, WSB1, MROH6, LUC7L, CD27, SNORC, FLYWCH1, CRAMP1, TMEM198, FYRD1, FAM219B, IZUMO4, SLC23A3,
HERC2P2, RP11-5A19.5, RP11-33O4.2, ZNF865, TAF1C, TMEM198B, RP11-927P21.5, LTBP3, PIP5K1C, SAMD4B, SLC29A3, D2HGDH, TMEM63A, MARVELD1, LHX4, SMARCD3, AHCYL1, MT-ND6, RSRP1, NPIPP1, AFG3L1P, PLXNB2, PHKA2, AP000347.4, MT-ND4,
SLC9A1, RANBP10, PJVK, ARSA, ZFAND3, RTN4, ECHDC2, NPIPB3, PITPNM2, MUM1, SETD1B, GTF2IP12, LRRC75B, FAM229A, ABCC5, MST1L, RECQL5, MT-CYB, POFUT2, SLC38A10, MNT, IKZF4, LRRC56, FADS3, PLAGL1,
BRD4, GOLGA8B, SIDT2, PCSK4, BICRA, GS1-393G12.13, ZNF182, DLGAP4, TRPM4, KCTD13, LZTR1, PAQR6, CDK3, IL18BP, TMEM184B, COLQ, RBM33, SIRT7, PROSER3, RP11-1212A22.1, ATF7, ANKZF1, ZNF362, RPS4XP16, MAST3

Transcription factor: MBD6 (methyl-CpG binding domain protein 6)
